# infantile onset multisystem autoimmune disease 3

Organism: Homo sapiens
Source: Alliance of Genome Resources disease annotations
Evidence codes: IAGP association of genotype and phenotype

An infantile onset multisystem autoimmune disease characterized by the onset of various systemic autoimmune manifestations in the first months or years of life that has material basis in homozygous mutation in the CBLB gene on chromosome 3q13.

Associated genes (1):
- CBLB (Cbl proto-oncogene B): implicated, IAGP

Identifier: DOID:0061162
Synonyms: ADMIO3; CBLB deficiency
Parent terms: is a autosomal recessive disease; is a infantile onset multisystem autoimmune disease
